microRNA set: Myasthenia gravis autoimmune experimental
Species: Mus musculus
Database: miEAA, MNDR precursor

microRNAs (3):
mmu-mir-146a, mmu-mir-155, mmu-mir-15b
